# abnormal systemic arterial blood pressure regulation

Organism: Mus musculus
Source: Mouse Genome Informatics, Mammalian Phenotype annotations of single-gene genotypes

anomaly in the process that modulates the force with which blood travels through the systemic arterial circulatory system

Genes whose perturbation gives this phenotype (1):
- F2r (coagulation factor II thrombin receptor): F2r<tm1Pago>/F2r<tm1Pago> PMID:8972001

Further genes annotated to more specific terms (5):
Acvrl1, Bmal1, Clock, Ptgs1, Tph2

Identifier: MP:0010697
Parent terms: is a abnormal blood pressure regulation
Child terms with annotated genes: abnormal circadian regulation of systemic arterial blood pressure (5)
